gga-miR-6550-3p
Gallus gallus, miRDB v6.0

Method: targets predicted by MirTarget, scored from 50 to 100; a score above 80 is most likely real

Predicted targets, score 80 to 90 (24):
- ATXN1L (ataxin 1 like)
- C1orf52 (C1orf52 homolog)
- CDC50A (cell division cycle 50 P4-ATPase accessory subunit A)
- CNNM2 (cyclin and CBS domain divalent metal cation transport mediator 2)
- FLVCR2 (feline leukemia virus subgroup C cellular receptor family member 2)
- HSPA9 (heat shock protein family A (Hsp70) member 9)
- METTL11B (methyltransferase like 11B)
- NCL (nucleolin)
- OMP (olfactory marker protein)
- PEX11G (peroxisomal biogenesis factor 11 gamma)
- RAB23 (RAB23, member RAS oncogene family)
- RAPGEF2 (Rap guanine nucleotide exchange factor 2)
- RC3H1 (ring finger and CCCH-type domains 1)
- SEC22C (SEC22 homolog C, vesicle trafficking protein)
- SH2B3 (SH2B adaptor protein 3)
- SLC25A36 (solute carrier family 25 member 36)
- STXBP6 (syntaxin binding protein 6)
- TMEM63A (transmembrane protein 63A)
- UBN1 (ubinuclein 1)
- UGGT1 (UDP-glucose glycoprotein glucosyltransferase 1)
- UMAD1 (UBAP1-MVB12-associated (UMA) domain containing 1)
- VASH1 (vasohibin 1)
- XKR6 (XK related 6)
- XRN1 (5'-3' exoribonuclease 1)

Predicted targets, score 90 to 100 (8):
ADA, AMOTL1, BCL9, C2H9ORF30, HNRNPU, PNPLA2, RUNX2, ZDHHC3

Transcript models since retired from RefSeq, score 80 or more (19):
XM_004938330, XM_004939071, XM_015275574, XM_015285081, XM_015288597, XM_015290532, XM_015290534, XM_015290535, XM_015290536, XM_015290537, XM_015290538, XM_015290539, XM_015290540, XM_015290541, XM_015292700, XM_015294042, XM_414166, XM_418493, XM_423183
